Tongue fasciculations
Homo sapiens, Human Phenotype Ontology gene annotations

Fasciculations or fibrillation affecting the tongue muscle.

Identifier: HP:0001308
Synonyms: Lingual fasciculations; Lingual fibrillations; Lingual twitching; Tongue fasciculation; Tongue fasciculations/fibrillations; Tongue twitching
Parent terms: is a Fasciculations; is a Muscle fibrillation; is a Abnormal tongue physiology

Genes with this phenotype in their diseases (73):
- CHMP2B (charged multivesicular body protein 2B): Amyotrophic lateral sclerosis (ORPHA:803, occasional)
- NDC1 (NDC1 transmembrane nucleoporin): neurodevelopmental disorder with achalasia, polyneuropathy, and alacrima (OMIM:621328, 2/2)
- PRUNE1 (prune exopolyphosphatase 1): PRUNE1-related neurological syndrome (ORPHA:544469, occasional)
- PRRT2 (proline rich transmembrane protein 2): Familial or sporadic hemiplegic migraine (ORPHA:569, frequent)
- SCN1A (sodium voltage-gated channel alpha subunit 1): Familial or sporadic hemiplegic migraine (ORPHA:569, frequent)
- MPZ (myelin protein zero): Charcot-Marie-Tooth disease type 3 (OMIM:145900, 1/1)
- PFN1 (profilin 1): Amyotrophic lateral sclerosis (ORPHA:803, occasional)
- SPTLC1 (serine palmitoyltransferase long chain base subunit 1): neuropathy, hereditary sensory and autonomic, type 1A (OMIM:162400, 1/1); amyotrophic lateral sclerosis 27, juvenile (OMIM:620285, 3/3)
- NEFH (neurofilament heavy chain): Amyotrophic lateral sclerosis (ORPHA:803, occasional)
- ATXN2 (ataxin 2): Amyotrophic lateral sclerosis (ORPHA:803, occasional)
- ATP11A (ATPase phospholipid transporting 11A): leukodystrophy, hypomyelinating, 24 (OMIM:619851, 1/1)
- HNRNPA1 (heterogeneous nuclear ribonucleoprotein A1): Amyotrophic lateral sclerosis (ORPHA:803, occasional)
- EGR2 (early growth response 2): Charcot-Marie-Tooth disease type 3 (OMIM:145900, 1/1)
- VAPB (VAMP associated protein B and C): Amyotrophic lateral sclerosis (ORPHA:803, occasional)
- AGTPBP1 (ATP/GTP binding carboxypeptidase 1): Pontocerebellar hypoplasia type 1 (ORPHA:2254, occasional); neurodegeneration, childhood-onset, with cerebellar atrophy (OMIM:618276, 4/13)
- NDUFS4 (NADH:ubiquinone oxidoreductase subunit S4): mitochondrial complex I deficiency, nuclear type 1 (OMIM:252010, 1/1)
- DAO (D-amino acid oxidase): Amyotrophic lateral sclerosis (ORPHA:803, occasional)
- OPTN (optineurin): amyotrophic lateral sclerosis type 12 (OMIM:613435, 4/8); Amyotrophic lateral sclerosis (ORPHA:803, occasional)
- EXOSC8 (exosome component 8): pontocerebellar hypoplasia, type 1C (OMIM:616081, 1/11); Pontocerebellar hypoplasia type 1 (ORPHA:2254, occasional)
- MATR3 (matrin 3): Amyotrophic lateral sclerosis (ORPHA:803, occasional)
- ASAH1 (N-acylsphingosine amidohydrolase 1): spinal muscular atrophy-progressive myoclonic epilepsy syndrome (OMIM:159950, 3/6)
- CCNF (cyclin F): Amyotrophic lateral sclerosis (ORPHA:803, occasional)
- EXOSC9 (exosome component 9): pontocerebellar hypoplasia, type 1D (OMIM:618065, 1/3); Pontocerebellar hypoplasia type 1 (ORPHA:2254, occasional)
- TARDBP (TAR DNA binding protein): Amyotrophic lateral sclerosis (ORPHA:803, occasional)
- LGI3 (leucine rich repeat LGI family member 3): intellectual developmental disorder with muscle tone abnormalities and distal skeletal defects (OMIM:620007, 3/16)
- AIFM1 (apoptosis inducing factor mitochondria associated 1): Severe X-linked mitochondrial encephalomyopathy (ORPHA:238329, frequent); severe X-linked mitochondrial encephalomyopathy (OMIM:300816, 1/2)
- UNC13A (unc-13 homolog A): Amyotrophic lateral sclerosis (ORPHA:803, occasional)
- FUS (FUS DNA/RNA binding protein): Amyotrophic lateral sclerosis (ORPHA:803, occasional)
- TREM2 (triggering receptor expressed on myeloid cells 2): Amyotrophic lateral sclerosis (ORPHA:803, occasional)
- LRP12 (LDL receptor related protein 12): Amyotrophic lateral sclerosis (ORPHA:803, occasional)
- DCTN1 (dynactin subunit 1): Amyotrophic lateral sclerosis (ORPHA:803, occasional)
- PRX (periaxin): Charcot-Marie-Tooth disease type 3 (OMIM:145900, 1/1)
- RMND1 (required for meiotic nuclear division 1 homolog): combined oxidative phosphorylation defect type 11 (OMIM:614922, 2/5)
- MEGF10 (multiple EGF like domains 10): MEGF10-related myopathy (OMIM:614399, 1/8)
- PMP22 (peripheral myelin protein 22): Charcot-Marie-Tooth disease type 3 (OMIM:145900, 1/1)
- SYT2 (synaptotagmin 2): myasthenic syndrome, congenital, 7B, presynaptic, autosomal recessive (OMIM:619461, 2/7)
- CFAP410 (cilia and flagella associated protein 410): Amyotrophic lateral sclerosis (ORPHA:803, occasional)
- ADPRS (ADP-ribosylserine hydrolase): neurodegeneration, childhood-onset, stress-induced, with variable ataxia and seizures (OMIM:618170, 2/16)
- CACNA1A (calcium voltage-gated channel subunit alpha1 A): Familial or sporadic hemiplegic migraine (ORPHA:569, frequent)
- HIVEP2 (HIVEP zinc finger 2): intellectual developmental disorder, autosomal dominant 43 (OMIM:616977, 1/6)
- GLT8D1 (glycosyltransferase 8 domain containing 1): Amyotrophic lateral sclerosis (ORPHA:803, occasional)
- EXOSC3 (exosome component 3): Pontocerebellar hypoplasia type 1 (ORPHA:2254, occasional); pontocerebellar hypoplasia type 1B (OMIM:614678)
- VRK1 (VRK serine/threonine kinase 1): Pontocerebellar hypoplasia type 1 (ORPHA:2254, occasional); pontocerebellar hypoplasia type 1A (OMIM:607596, 1/2)
- ATP1A2 (ATPase Na+/K+ transporting subunit alpha 2): Familial or sporadic hemiplegic migraine (ORPHA:569, frequent)
- UBQLN2 (ubiquilin 2): Amyotrophic lateral sclerosis (ORPHA:803, occasional)
- PRPH (peripherin): Amyotrophic lateral sclerosis (ORPHA:803, occasional)
- SMN1 (survival of motor neuron 1, telomeric): spinal muscular atrophy, type IV (OMIM:271150, 5/6); spinal muscular atrophy, type III (OMIM:253400); spinal muscular atrophy, type II (OMIM:253550); 1 more
- FXR1 (FMR1 autosomal homolog 1): myopathy, congenital, with respiratory insufficiency and bone fractures (OMIM:618822, 1/4); myopathy, congenital proximal, with minicore lesions (OMIM:618823)
- ANXA11 (annexin A11): Amyotrophic lateral sclerosis (ORPHA:803, occasional)
- TSPYL1 (TSPY like 1): sudden infant death-dysgenesis of the testes syndrome (OMIM:608800)
- CHCHD10 (coiled-coil-helix-coiled-coil-helix domain containing 10): Amyotrophic lateral sclerosis (ORPHA:803, occasional); Lower motor neuron syndrome with late-adult onset (ORPHA:276435, occasional)
- SLC25A21 (solute carrier family 25 member 21): mitochondrial DNA depletion syndrome 18 (OMIM:618811, 1/1)
- TAF15 (TATA-box binding protein associated factor 15): Amyotrophic lateral sclerosis (ORPHA:803, occasional)
- FIG4 (FIG4 phosphoinositide 5-phosphatase): Amyotrophic lateral sclerosis (ORPHA:803, occasional)
- TOE1 (target of EGR1, exonuclease): pontocerebellar hypoplasia type 7 (OMIM:614969, 1/5)
- ANG (angiogenin): Amyotrophic lateral sclerosis (ORPHA:803, occasional)
- SLC25A46 (solute carrier family 25 member 46): Pontocerebellar hypoplasia type 1 (ORPHA:2254, occasional)
- SMN2 (survival of motor neuron 2, centromeric): spinal muscular atrophy, type III (OMIM:253400)
- UBA1 (ubiquitin like modifier activating enzyme 1): Infantile-onset X-linked spinal muscular atrophy (ORPHA:1145, occasional); infantile-onset X-linked spinal muscular atrophy (OMIM:301830, 1/1)
- TBCD (tubulin folding cofactor D): early-onset progressive diffuse brain atrophy-microcephaly-muscle weakness-optic atrophy syndrome (OMIM:617193, 2/8)
- SQSTM1 (sequestosome 1): Amyotrophic lateral sclerosis (ORPHA:803, occasional)
- KCNK9 (potassium two pore domain channel subfamily K member 9): Birk-Barel syndrome (ORPHA:166108, occasional)
- SOD1 (superoxide dismutase 1): Amyotrophic lateral sclerosis (ORPHA:803, occasional)
- NOP56 (NOP56 ribonucleoprotein): spinocerebellar ataxia type 36 (OMIM:614153, 10/14); Spinocerebellar ataxia type 36 (ORPHA:276198, frequent)
- VCP (valosin containing protein): Spastic paraplegia-Paget disease of bone syndrome (ORPHA:329475, frequent); Amyotrophic lateral sclerosis (ORPHA:803, occasional)
- SLC52A3 (solute carrier family 52 member 3): Brown-Vialetto-van Laere syndrome 1 (OMIM:211530, 2/9)
- VWA1 (von Willebrand factor A domain containing 1): neuronopathy, distal hereditary motor, autosomal recessive 7 (OMIM:619216, 2/17)
- TBK1 (TANK binding kinase 1): Amyotrophic lateral sclerosis (ORPHA:803, occasional)
- SLC52A2 (solute carrier family 52 member 2): Brown-Vialetto-van Laere syndrome 2 (OMIM:614707)
- NEK1 (NIMA related kinase 1): Amyotrophic lateral sclerosis (ORPHA:803, occasional)
- GLE1 (GLE1 RNA export mediator): Amyotrophic lateral sclerosis (ORPHA:803, occasional)
- ERBB4 (erb-b2 receptor tyrosine kinase 4): Amyotrophic lateral sclerosis (ORPHA:803, occasional)
- SH3TC2 (SH3 domain and tetratricopeptide repeats 2): Charcot-Marie-Tooth disease type 4C (OMIM:601596); Charcot-Marie-Tooth disease type 4C (ORPHA:99949, frequent)

Genes in whose patients this phenotype was looked for and not seen (1):
- PEX1 (peroxisomal biogenesis factor 1): peroxisome biogenesis disorder 1A (Zellweger) (OMIM:214100, 0/1)
